Structure: interdigital region between hindlimb digits 1 and 2
Species: Mus musculus
Database: Alliance of Genome Resources curated wild-type expression
Identifier: EMAPA:17476
Parent terms: is a hindlimb interdigital region
Child terms with annotated genes: interdigital region between hindlimb digits 1 and 2 mesenchyme (10)
Aspect: anatomical structure

Genes expressed here (34):
- Lpl (lipoprotein lipase): (TS23, RNA in situ) PMID:21267068
- Tshz1 (teashirt zinc finger family member 1): (TS23, RNA in situ) PMID:21267068
- Fap (fibroblast activation protein): (TS23, RNA in situ) PMID:21267068
- Anxa3 (annexin A3): (TS23, RNA in situ) PMID:21267068
- Irx3 (Iroquois related homeobox 3): (TS23, RNA in situ) PMID:21267068
- Plk2 (polo like kinase 2): (TS23, RNA in situ) PMID:21267068
- Cxcl12 (C-X-C motif chemokine ligand 12): (TS23, RNA in situ) PMID:21267068
- Dll1 (delta like canonical Notch ligand 1): (TS23, RNA in situ) PMID:21267068
- Slc35g2 (solute carrier family 35, member G2): (TS23, RNA in situ) PMID:21267068
- Slc16a2 (solute carrier family 16 (monocarboxylic acid transporters), member 2): (TS23, RNA in situ) PMID:21267068
- Unc13c (unc-13 homolog C): (TS23, RNA in situ) PMID:21267068
- Tpm1 (tropomyosin 1, alpha): (TS23, RNA in situ) PMID:21267068
- Plpp3 (phospholipid phosphatase 3): (TS23, RNA in situ) PMID:21267068
- Tbx3 (T-box 3): (TS20, RNA in situ) PMID:8798150
- Mafb (MAF bZIP transcription factor B): (TS23, RNA in situ) PMID:21267068
- Fndc3a (fibronectin type III domain containing 3A): (TS23, RNA in situ) PMID:21267068
- Itih5 (inter-alpha-trypsin inhibitor, heavy chain 5): (TS23, RNA in situ) PMID:21267068
- Zfhx3 (zinc finger homeobox 3): (TS23, RNA in situ) PMID:21267068
- Slc26a7 (solute carrier family 26, member 7): (TS23, RNA in situ) PMID:21267068
- Mmp11 (matrix metallopeptidase 11): (TS22, RNA in situ) PMID:11493527
- Ptchd4 (patched domain containing 4): (TS23, RNA in situ) PMID:21267068
- Pcsk6 (proprotein convertase subtilisin/kexin type 6): (TS23, RNA in situ) PMID:21267068
- Kif26b (kinesin family member 26B): (TS23, RNA in situ) PMID:21267068
- Trem2 (triggering receptor expressed on myeloid cells 2): (TS23, RNA in situ) PMID:21267068
- Angpt2 (angiopoietin 2): (TS23, RNA in situ) PMID:21267068
- Pam (peptidylglycine alpha-amidating monooxygenase): (TS23, RNA in situ) PMID:21267068
- Klhl5 (kelch-like 5): (TS23, RNA in situ) PMID:21267068
- Sned1 (sushi, nidogen and EGF-like domains 1): (TS23, RNA in situ) PMID:21267068
- Neo1 (neogenin): (TS23, RNA in situ) PMID:21267068
- Dkk1 (dickkopf WNT signaling pathway inhibitor 1): (TS23, RNA in situ) PMID:21267068
- Thsd7a (thrombospondin, type I, domain containing 7A): (TS23, RNA in situ) PMID:21267068
- Plcxd2 (phosphatidylinositol-specific phospholipase C, X domain containing 2): (TS23, RNA in situ) PMID:21267068
- Osbpl6 (oxysterol binding protein-like 6): (TS23, RNA in situ) PMID:21267068
- Zeb2 (zinc finger E-box binding homeobox 2): (TS23, RNA in situ) PMID:21267068

Further genes annotated to more specific terms (10):
Tns3, Rgcc, Lrrtm1, Nell2, Sostdc1, Osr1, Mical3, Sgk1, Stambpl1, Galnt9
